Organism: Nakaseomyces glabratus CBS 138
Source: Gene Ontology annotations
Aspect: molecular function
Evidence codes: IEA electronic annotation

Genes annotated directly (2):
- AP1: enables, IEA
- CAGL0B00242g: enables, IEA

GO term: DNA binding, bending
The activity of binding selectively and non-covalently to and distorting the original structure of DNA, typically a straight helix, into a bend, or increasing the bend if the original structure was intrinsically bent due to its sequence.
Identifier: GO:0008301
Synonyms: DNA bending activity; DNA bending involving DNA binding
Parent terms: is a DNA binding
